deoxycytidyl transferase activity
Gallus gallus, Gene Ontology annotations

Catalysis of the insertion of a dCMP residue opposite a template abasic site in DNA.

Identifier: GO:0017125
Parent terms: is a nucleotidyltransferase activity
Aspect: molecular function
Evidence codes: IBA biological aspect of ancestor; ISS sequence or structural similarity

Genes annotated directly (2):
- MAD2L2 (mitotic arrest deficient 2 like 2): enables, ISS
- REV1 (REV1, DNA directed polymerase): enables, ISS; IBA
